IRF2 human tf ARCHS4 coexpression
Homo sapiens, Enrichr library ARCHS4 TFs Coexp

Set type: genes whose expression correlates most with the named gene across public RNA-seq samples
Resource: http://amp.pharm.mssm.edu/archs4

Genes (299):
ABTB1, AC018755.18, ADAM8, ADCY7, ADGRE1, ADGRE2, ADGRE3, ADGRE5, ADGRG3, AKNA, ALOX5, AOAH, AP5B1, APBB1IP, APOBEC3A, APOL6, AQP9, ARAP1, ARHGAP25, ARHGAP27, ARHGAP30, ARHGAP4, ARHGAP45, ARHGAP9, ARHGEF1,
ARRB2, ATG16L2, ATP2A3, B2M, BATF2, BCL3, BCL6, BTN3A1, BTN3A3, C19orf38, C5AR1, CASP1, CASP4, CCDC88B, CCR1, CCR3, CD300LB, CD48, CD53, CDC42SE1, CEACAM3, CFP, CHST15, CLEC12A, CLEC4D,
CLEC4E, CLEC7A, CORO1A, COTL1, CPPED1, CSF2RB, CSK, CTSS, CXCR1, CXCR2, CYBA, CYBB, CYBC1, CYTH1, CYTH4, CYTIP, DDX60L, DEF6, DENND1C, DOCK2, DOCK8, DOK3, DPEP2, DTX3L, DYSF,
EFHD2, EPSTI1, EVI2B, FCGR2B, FCGR3A, FCGR3B, FERMT3, FFAR2, FGD2, FGD3, FGL2, FGR, FLI1, FMNL1, FPR1, FPR2, FYB1, GBP2, GBP5, GCA, GIMAP1, GIMAP5, GIMAP8, GLT1D1, GMIP,
GNAI2, GPSM3, GRB2, GRK2, GRK6, HCAR2, HCG27, HCK, HCLS1, HLA-A, HLA-B, HLA-C, HRH2, ICAM3, IFI16, IFITM2, IGSF6, IL10RA, IL16, IL17RA, IL6R, IRF1, IRF7, IRF9, ISG20,
ITGAX, ITGB2, ITM2B, JAK3, JAML, KIAA0040, KLF13, LAPTM5, LCP1, LCP2, LGALS9, LILRA1, LILRA2, LILRA5, LILRA6, LILRB2, LILRB3, LIMD2, LITAF, LRCH4, LRP10, LRRC25, LRRK2, LSP1, LST1,
LYN, MAP3K3, MEFV, MLKL, MMP25, MNDA, MOB3A, MPEG1, MSRB1, MX2, MXD1, MYD88, MYO1F, MYO1G, NADK, NBEAL2, NCF1, NCF1B, NCF1C, NCF2, NCF4, NCKAP1L, NFAM1, NIBAN1, NLRC4,
NLRC5, NOD2, OAS1, OAS2, OR52K3P, OSCAR, P2RY13, PARP10, PARP12, PARP14, PARP9, PARVG, PIK3AP1, PIK3CD, PIK3R5, PILRA, PLCB2, PLXNC1, PPM1M, PPP1R18, PREX1, PRKCD, PRKD2, PROK2, PSD4,
PSTPIP1, PTAFR, PTK2B, PTPN6, PTPRC, PTPRJ, R3HDM4, RAB43, RAC2, RASAL3, RASGRP4, RASSF2, RASSF3, RASSF5, RCSD1, RGS14, RGS19, RHOG, RIPK3, RIPOR2, RNF149, RNF166, RNF19B, RPS6KA1, S1PR4,
SAMD9, SAMD9L, SAMHD1, SASH3, SBNO2, SECTM1, SELL, SELPLG, SEMA4A, SEMA4D, SH3BP1, SHKBP1, SIGLEC10, SIGLEC14, SIGLEC5, SIGLEC9, SIPA1, SIRPB1, SIRPB2, SLC12A6, SLC12A9, SMAP2, SNX20, SORL1, SP110,
SPI1, SSH2, STARD5, STAT6, STK10, STK40, STX11, STXBP2, TAGAP, TAP1, TAP2, TBC1D10C, TBXAS1, TCIRG1, TFEB, TGFB1, THEMIS2, TLR1, TLR2, TLR4, TLR6, TLR8, TMEM140, TMEM154, TMEM71,
TNFAIP2, TNFRSF10C, TNFRSF14, TNFRSF1B, TNFSF10, TNIP1, TRANK1, TREM1, TRIM22, TRIM25, TRIM38, TXNIP, TYK2, TYMP, TYROBP, VASP, VAV1, VNN2, VSIR, WAS, WIPF1, XPO6, YPEL3, ZDHHC18
